GO term: nuclear migration
Species: Schizosaccharomyces pombe
Database: Gene Ontology annotations
Description: The directed movement of the nucleus to a specific location within a cell.
Identifier: GO:0007097
Synonyms: establishment of position of nucleus; nuclear movement; nuclear positioning; nucleus migration; nucleus positioning; positioning of nucleus
Parent terms: is a intracellular transport; is a nucleus localization; is a establishment of organelle localization
Child terms with annotated genes: nuclear migration along microtubule (18); nuclear migration by microtubule mediated pushing forces (7)
Aspect: biological process
Evidence codes: IBA biological aspect of ancestor; IMP mutant phenotype

Genes annotated directly (2):
- dhc1 (dynein heavy chain, minus-end directed microtubule motor Dhc1): involved in, IBA
- mto2 (gamma tubulin complex linker Mto2): involved in, IMP PMID:15837798

Further genes annotated to more specific terms (21):
- alp4 (gamma tubulin complex GCP2 subunit Alp4)
- arp1 (centractin family actin-like protein Arp1)
- arp10 (actin-like protein Arp10)
- ase1 (antiparallel microtubule cross-linking factor Ase1)
- atb2 (tubulin alpha 2)
- dic1 (meiotic dynein intermediate chain Dic1)
- dlc1 (dynein light chain Dlc1)
- dlc2 (dynein light chain Dlc2)
- dli1 (meiotic dynein intermediate light chain Dli1/Dil1)
- jnm1 (dynactin complex subunit dynamitin)
- klp2 (kinesin-14 family minus-end directed microtubule motor Klp2)
- mal3 (microtubule-binding protein Mal3)
- mcp6 (horsetail movement protein Hrs1/Mcp6)
- mto1 (gamma tubulin complex linker Mto1)
- mug5 (protein mug5)
- myo1 (myosin I myo1)
- myp2 (Myo3-like myosin II heavy chain myp2)
- nda2 (tubulin alpha 1)
- nda3 (beta-1 tubulin)
- num1 (dynein-anchoring factor Num1)
- ssm4 (dynactin microtubule-binding subunit, p150-Glued Ssm4)
